Organism: Saccharomyces cerevisiae S288C
Source: Gene Ontology annotations
Aspect: biological process
Evidence codes: IEA electronic annotation; IMP mutant phenotype

Genes annotated directly (2):
- ADE3 (trifunctional formate-tetrahydrofolate ligase/methenyltetrahydrofolate cyclohydrolase/methylenetetrahydrofolate dehydrogenase ADE3): involved in, IMP PMID:5563870; IEA
- FOL1 (trifunctional dihydropteroate synthetase/dihydrohydroxymethylpterin pyrophosphokinase/dihydroneopterin aldolase FOL1): involved in, IEA

Further genes annotated to more specific terms (16):
ABZ1 ABZ2 CDC21 DFR1 FAU1 FOL2 FOL3 HMT1 MET12 MET13 MET7 MIS1 MTD1 RMA1 SHM1 SHM2

GO term: folic acid-containing compound metabolic process
The chemical reactions and pathways involving a folic acid-containing compound, i.e. any of a group of heterocyclic compounds based on the pteroic acid skeleton conjugated with one or more L-glutamic acid or L-glutamate units.
Identifier: GO:0006760
Synonyms: folate and derivative metabolic process; folate and derivative metabolism; folate-containing compound metabolic process; folate-containing compound metabolism; folic acid and derivative metabolic process; folic acid and derivative metabolism
Parent terms: is a modified amino acid metabolic process; is a pteridine-containing compound metabolic process
Child terms with annotated genes: folic acid-containing compound biosynthetic process (18); dihydrofolate metabolic process (3); tetrahydrofolate metabolic process (15); folic acid metabolic process (16); tetrahydrofolylpolyglutamate metabolic process (3)
